Organism: Rattus norvegicus
Source: Gene Ontology annotations
Aspect: biological process
Evidence codes: IBA biological aspect of ancestor; ISO sequence orthology

Genes annotated directly (1):
- Mepce (methylphosphate capping enzyme): involved in, IBA; ISO

Further genes annotated to more specific terms (6):
Nop10, Mettl4, Mettl16, Larp7, Dkc1, Nop10l1

GO term: snRNA modification
The covalent alteration of one or more nucleotides within snRNA, resulting in a change in the properties of the snRNA.
Identifier: GO:0040031
Parent terms: is a RNA modification; is a snRNA processing
Child terms with annotated genes: snRNA pseudouridine synthesis (3); snRNA methylation (1); snRNA (adenine-N6)-methylation (2)
